# ion binding

Organism: Candida tropicalis MYA-3404
Source: Gene Ontology annotations
Aspect: molecular function
Further genes annotated only to more specific terms: 1141
Evidence codes: IEA electronic annotation

Binding to an ion, a charged atoms or groups of atoms.

Genes annotated directly (1):
- CTRG_05546 (methylthioribulose 1-phosphate dehydratase): enables, IEA

Identifier: GO:0043167
Parent terms: is a small molecule binding
Child terms with annotated genes: anion binding (648); cation binding (554)
